Organism: Xenopus laevis
Source: Gene Ontology annotations
Aspect: cellular component
Evidence codes: IEA electronic annotation

Genes annotated directly (1):
- dst.L (dystonin L homeolog): located in, IEA

GO term: hemidesmosome
A cell-substrate junction (attachment structure) found in epithelial cells that links intermediate filaments to extracellular matrices via transmembrane complexes. In vertebrates, hemidesmosomes mediate contact between the basal side of epithelial cells and the basal lamina. In C. elegans, hemidesmosomes connect epithelial cells to distinct extracellular matrices on both the apical and basal cell surfaces.
Identifier: GO:0030056
Parent terms: is a cell-substrate junction
